Echinophyllia sp. SC22: curated Gene Ontology annotations
Source: UniProt-GOA
Evidence codes: IPI physical interaction

identical protein binding (molecular function, GO:0042802)
- Dronpa (Fluorescent protein Dronpa): enables, IPI with UniProtKB:Q5TLG6 PMID:18574155
